# negative regulation of neuromuscular synaptic transmission (GO:1900074)

Organism: Drosophila melanogaster
Source: FlyEnrichr library GO Biological Process 2018
Set type: genes annotated to a Gene Ontology biological process

Genes (9):
dysc, slo, jeb, spas, Ank2, egr, Alk, wgn, Dcp-1
